GO term: N,N-dimethylaniline monooxygenase activity
Species: Sus scrofa
Database: Gene Ontology annotations
Description: Catalysis of the reaction: N,N-dimethylaniline + NADPH + H+ + O2 = N,N-dimethylaniline N-oxide + NADP+ + H2O.
Identifier: GO:0004499
Synonyms: dimethylaniline monooxygenase (N-oxide-forming) activity; methylphenyltetrahydropyridine N-monooxygenase activity
Parent terms: is a oxidoreductase activity, acting on paired donors, with incorporation or reduction of molecular oxygen, NAD(P)H as one donor, and incorporation of one atom of oxygen
Aspect: molecular function
Evidence codes: IBA biological aspect of ancestor; IDA direct assay; IEA electronic annotation

Genes annotated directly (1):
- FMO1 (flavin containing dimethylaniline monoxygenase 1): enables, IDA PMID:15144220; IDA PMID:7758472; IEA; IBA

Genes annotated directly: enables, IEA; IBA (6):
FMO4, LOC100151788, I3LIW4, FMO2, FMO3, FMO5
